Phenotype: medulla anlage
Species: Drosophila melanogaster
Database: FlyBase phenotype annotations (phenotypic class, or the anatomical structure affected)
Description: A(n) anlage that develops into some medulla. It develops from some larval optic anlage.
Identifier: FBbt:00001935
Synonyms: larval medulla
Parent terms: is a anlage; is a anterior ectoderm derivative; part of embryonic/larval optic lobe

Genes whose perturbation gives this phenotype (17):
- ben (bendless): ben<1> PMID:8394720
- da (daughterless): da<10> (larval stage, somatic clone) PMID:39284714
- dock (dreadlocks): dock<13421> PMID:12702880
- dpp (decapentaplegic): dpp<d6> PMID:8062386
- emc (extra macrochaetae): emc<1> (larval stage, somatic clone) PMID:39284714
- Eph (Eph receptor tyrosine kinase): Eph<KD> (third instar larval stage) PMID:22615969
- Ephrin (ephrin): Ephrin<RS5> (third instar larval stage) PMID:22615969
- InR (Insulin-like receptor): InR<353> PMID:12702880; InR<ex15> (somatic clone) PMID:12702880
- klu (klumpfuss): klu<212lR51C> (somatic clone) PMID:23665475
- l(3)mbt (lethal (3) malignant brain tumor): l(3)mbt<ts1> PMID:38750349
- limbo (limbo): limbo<1> PMID:7857635
- N (Notch): N<l1N-ts1> (heat sensitive) PMID:21146517
- scrib (scribble): scrib<1> PMID:10884224
- Smox (Smad on X): Smox<MB388> PMID:16951053
- so (sine oculis): so<1> PMID:15102705
- sol (small optic lobes): sol<1> PMID:16592962
- wg (wingless): wg<l-12> PMID:8062386; wg<l-17> PMID:8062386
